Organism: Homo sapiens
Source: Harmonizome dataset PFOCR Pathway Figure Associations 2024
Set type: pathway
Association: protein-pathway associations extracted from figures in published literature
Measurement: association by literature curation

Genes (15):
- FPGT (fucose-1-phosphate guanylyltransferase)
- FUCA1 (alpha-L-fucosidase 1)
- FUCA2 (alpha-L-fucosidase 2)
- FUT1 (fucosyltransferase 1 (H blood group))
- FUT2 (fucosyltransferase 2 (H blood group))
- FUT4 (fucosyltransferase 4)
- FUT5 (fucosyltransferase 5)
- FUT8 (fucosyltransferase 8)
- FUT9 (fucosyltransferase 9)
- GMDS (GDP-mannose 4,6-dehydratase)
- POFUT1 (protein O-fucosyltransferase 1)
- POFUT2 (protein O-fucosyltransferase 2)
- POFUT3 (protein O-fucosyltransferase 3)
- POFUT4 (protein O-fucosyltransferase 4)
- SLC35C1 (solute carrier family 35 member C1)

Gene set: PMC3081824__F5
Transcriptome Profiling of Bovine Milk Oligosaccharide Metabolism Genes Using RNA-Sequencing (Pathway Figure Optical Character Recognition, )
Study: PMC3081824
Link: https://pfocr.wikipathways.org/figures/PMC3081824__F5.html
